# liver and biliary system

Organism: Danio rerio
Source: FishEnrichr library Phenotype GeneRIF Predicted zscore
Set type: genes predicted for the term from their co-expression with genes already linked to it

Genes (92):
- itga8 (integrin subunit alpha 8)
- foxc1b (forkhead box C1b)
- net1 (neuroepithelial cell transforming 1)
- tfap2a (transcription factor AP-2 alpha)
- shha (sonic hedgehog signaling molecule a)
- six1b (SIX homeobox 1b)
- col1a1b (collagen, type I, alpha 1b)
- ascl1a (achaete-scute family bHLH transcription factor 1a)
- itga6b (integrin subunit alpha 6b)
- grem2b (gremlin 2, DAN family BMP antagonist b)
- cldnb (claudin b)
- her2 (hairy-related 2)
- nog1 (noggin 1)
- elocb (elongin C paralog b)
- nr2f1b (nuclear receptor subfamily 2, group F, member 1b)
- tmsb4x (thymosin beta 4 X-linked)
- col12a1b (collagen, type XII, alpha 1b)
- yap1 (Yes1 associated transcriptional regulator)
- sema3d (sema domain, immunoglobulin domain (Ig), short basic domain, secreted, (semaphorin) 3D)
- dla (deltaA)
- hey1 (hes related family bHLH transcription factor with YRPW motif 1)
- twist1a (twist family bHLH transcription factor 1a)
- mmp2 (matrix metallopeptidase 2)
- sfrp2 (secreted frizzled-related protein 2)
- rps19 (ribosomal protein S19)
- pitx3 (paired-like homeodomain 3)
- nr2e1 (nuclear receptor subfamily 2, group E, member 1)
- kremen1 (kringle containing transmembrane protein 1)
- s1pr1 (sphingosine-1-phosphate receptor 1)
- dlx2a (distal-less homeobox 2a)
- jupa (junction plakoglobin a)
- ephb4b (eph receptor B4b)
- wls (Wnt ligand secretion mediator)
- fgfr2 (fibroblast growth factor receptor 2)
- hoxd4a (homeobox D4a)
- twist3 (twist3)
- mdka (midkine a)
- mmp14a (matrix metallopeptidase 14a (membrane-inserted))
- dlx5a (distal-less homeobox 5a)
- id1 (inhibitor of DNA binding 1, HLH protein)
- fzd7a (frizzled class receptor 7a)
- rpl36 (ribosomal protein L36)
- cxcl12b (C-X-C motif chemokine ligand 12b)
- pax9 (paired box 9)
- gli2a (GLI family zinc finger 2a)
- creb3l2 (cAMP responsive element binding protein 3 like 2)
- boc (BOC cell adhesion associated, oncogene regulated)
- ajuba (ajuba LIM protein)
- lum (lumican)
- bmp2a (bone morphogenetic protein 2a)
- tbx2b (T-box transcription factor 2b)
- furina (furin, paired basic amino acid cleaving enzyme a)
- cfl1l (cofilin 1 (non-muscle), like)
- cdon (cell adhesion associated, oncogene regulated)
- fzd2 (frizzled class receptor 2)
- sox11a (SRY-box transcription factor 11a)
- dlx4b (distal-less homeobox 4b)
- sparc (secreted protein, acidic, cysteine-rich (osteonectin))
- rpl22 (ribosomal protein L22)
- dlx3b (distal-less homeobox 3b)
- abcc6a (ATP binding cassette subfamily C member 6a)
- cnn2 (calponin 2)
- sfrp5 (secreted frizzled-related protein 5)
- gbx2 (gastrulation brain homeobox 2)
- smad1 (SMAD family member 1)
- hey2 (hes related family bHLH transcription factor with YRPW motif 2)
- ackr3b (atypical chemokine receptor 3b)
- dlx1a (distal-less homeobox 1a)
- barx1 (BARX homeobox 1)
- sfrp1a (secreted frizzled-related protein 1a)
- naca (nascent polypeptide associated complex subunit alpha)
- psmd10 (proteasome 26S subunit, non-ATPase 10)
- aqp3a (aquaporin 3a)
- hapln1a (hyaluronan and proteoglycan link protein 1a)
- tp63 (tumor protein p63)
- hes1 (hes family bHLH transcription factor 1)
- shhb (sonic hedgehog signaling molecule b)
- ism1 (isthmin 1)
- cyp26b1 (cytochrome P450 family 26 subfamily B member 1)
- enpp2 (ectonucleotide pyrophosphatase/phosphodiesterase 2)
- ednraa (endothelin receptor type Aa)
- eif1axb (eukaryotic translation initiation factor 1A X-linked b)
- klf6a (KLF transcription factor 6a)
- wnt5b (wingless-type MMTV integration site family, member 5b)
- nrarpa (NOTCH regulated ankyrin repeat protein a)
- pdzrn3a (PDZ domain containing RING finger 3a)
- slit3 (slit homolog 3 (Drosophila))
- fgf10a (fibroblast growth factor 10a)
- pcdh18b (protocadherin 18b)
- cav1 (caveolin 1)
- gpc4 (glypican 4)
- dlx6a (distal-less homeobox 6a)
